GO term: CTP synthase activity
Species: Pseudomonas aeruginosa PAO1
Database: Gene Ontology annotations
Description: Catalysis of the reaction: ATP + UTP + glutamine + H20= ADP + phosphate + CTP + glutamate.
Identifier: GO:0003883
Parent terms: is a ligase activity, forming carbon-nitrogen bonds
Aspect: molecular function
Evidence codes: IBA biological aspect of ancestor; IEA electronic annotation

Genes annotated directly (2):
- pyrG (CTP synthetase): enables, IEA; IBA
- PA2268 (hypothetical protein): enables, IEA; IBA
